Transitional Stage B cell - Bone Marrow
Homo sapiens, Enrichr library HuBMAP ASCTplusB augmented 2022

Set type: marker genes of a cell type
Resource: https://hubmapconsortium.github.io/ccf-asct-reporter/

Genes (105):
- ACVR1B (activin A receptor type 1B)
- AMBRA1 (autophagy and beclin 1 regulator 1)
- ARHGAP19 (Rho GTPase activating protein 19)
- ATXN7L3 (ataxin 7 like 3)
- BCL7A (BAF chromatin remodeling complex subunit BCL7A)
- BTBD6 (BTB domain containing 6)
- CBX7 (chromobox 7)
- CD24 (CD24 molecule)
- CD27 (CD27 molecule)
- CD79A (CD79a molecule)
- CHST2 (carbohydrate sulfotransferase 2)
- CMIP (c-Maf inducing protein)
- CPNE5 (copine 5)
- DNAJB2 (DnaJ heat shock protein family (Hsp40) member B2)
- DUSP16 (dual specificity phosphatase 16)
- ESPL1 (extra spindle pole bodies like 1, separase)
- FAM53B (family with sequence similarity 53 member B)
- FCGR2B (Fc gamma receptor IIb)
- FCRL3 (Fc receptor like 3)
- FCRLA (Fc receptor like A)
- FOXO4 (forkhead box O4)
- FRAT1 (FRAT regulator of Wnt signaling pathway 1)
- GPC2 (glypican 2)
- GRAMD4 (GRAM domain containing 4)
- HIC2 (HIC ZBTB transcriptional repressor 2)
- HID1 (HID1 domain containing)
- HIRA (histone cell cycle regulator)
- HLA-DOB (major histocompatibility complex, class II, DO beta)
- IFNLR1 (interferon lambda receptor 1)
- IGHA1 (immunoglobulin heavy constant alpha 1)
- IGHA2 (immunoglobulin heavy constant alpha 2 (A2m marker))
- IGHG1 (immunoglobulin heavy constant gamma 1 (G1m marker))
- IGHG2 (immunoglobulin heavy constant gamma 2 (G2m marker))
- IGHG3 (immunoglobulin heavy constant gamma 3 (G3m marker))
- IGHG4 (immunoglobulin heavy constant gamma 4 (G4m marker))
- IGHGP (immunoglobulin heavy constant gamma P (non-functional))
- IGHV1-18 (immunoglobulin heavy variable 1-18)
- IGHV1-2 (immunoglobulin heavy variable 1-2)
- IGHV1-69-2 (immunoglobulin heavy variable 1-69-2)
- IGHV3-21 (immunoglobulin heavy variable 3-21)
- IGHV3-23 (immunoglobulin heavy variable 3-23)
- IGHV3-30 (immunoglobulin heavy variable 3-30)
- IGHV3-33 (immunoglobulin heavy variable 3-33)
- IGHV3-7 (immunoglobulin heavy variable 3-7)
- IGHV3-74 (immunoglobulin heavy variable 3-74)
- IGHV5-51 (immunoglobulin heavy variable 5-51)
- IGKC (immunoglobulin kappa constant)
- IGKV1-33 (immunoglobulin kappa variable 1-33)
- IGKV1-5 (immunoglobulin kappa variable 1-5)
- IGKV2-30 (immunoglobulin kappa variable 2-30)
- IGKV3-11 (immunoglobulin kappa variable 3-11)
- IGKV3-15 (immunoglobulin kappa variable 3-15)
- IGKV3-20 (immunoglobulin kappa variable 3-20)
- IGKV4-1 (immunoglobulin kappa variable 4-1)
- IGLC1 (immunoglobulin lambda constant 1)
- IGLC2 (immunoglobulin lambda constant 2)
- IGLC3 (immunoglobulin lambda constant 3 (Kern-Oz+ marker))
- IGLL5 (immunoglobulin lambda like polypeptide 5)
- IGLV1-40 (immunoglobulin lambda variable 1-40)
- IGLV1-44 (immunoglobulin lambda variable 1-44)
- IGLV1-47 (immunoglobulin lambda variable 1-47)
- IGLV1-51 (immunoglobulin lambda variable 1-51)
- IGLV2-11 (immunoglobulin lambda variable 2-11)
- IGLV2-14 (immunoglobulin lambda variable 2-14)
- IGLV2-23 (immunoglobulin lambda variable 2-23)
- IGLV2-8 (immunoglobulin lambda variable 2-8)
- IGLV3-1 (immunoglobulin lambda variable 3-1)
- IGLV3-19 (immunoglobulin lambda variable 3-19)
- IGLV3-21 (immunoglobulin lambda variable 3-21)
- IGLV3-25 (immunoglobulin lambda variable 3-25)
- IGLV3-9 (immunoglobulin lambda variable 3-9)
- IGLV4-69 (immunoglobulin lambda variable 4-69)
- IGLV6-57 (immunoglobulin lambda variable 6-57)
- INCENP (inner centromere protein)
- IRF4 (interferon regulatory factor 4)
- KCNN3 (potassium calcium-activated channel subfamily N member 3)
- KLHL14 (kelch like family member 14)
- LSM14B (LSM family member 14B)
- LSR (lipolysis stimulated lipoprotein receptor)
- MS4A1 (membrane spanning 4-domains A1)
- P2RY10 (P2Y receptor family member 10)
- PBX2 (PBX homeobox 2)
- PCED1B (PC-esterase domain containing 1B)
- PHF2 (PHD finger protein 2)
- PNOC (prepronociceptin)
- POU2AF1 (POU class 2 homeobox associating factor 1)
- PPP3R1 (protein phosphatase 3 regulatory subunit B, alpha)
- PRDM1 (PR/SET domain 1)
- RAB30 (RAB30, member RAS oncogene family)
- RANBP10 (RAN binding protein 10)
- RBM38 (RNA binding motif protein 38)
- SMCR8 (SMCR8-C9orf72 complex subunit)
- SOX4 (SRY-box transcription factor 4)
- SP140 (SP140 nuclear body protein)
- STAG3 (STAG3 cohesin complex component)
- TADA2B (transcriptional adaptor 2B)
- TAF5L (TATA-box binding protein associated factor 5 like)
- TCF20 (transcription factor 20)
- TCL1A (TCL1 family AKT coactivator A)
- TNFRSF13B (TNF receptor superfamily member 13B)
- TNFRSF17 (TNF receptor superfamily member 17)
- TRAPPC14 (trafficking protein particle complex subunit 14)
- ZBP1 (Z-DNA binding protein 1)
- ZBTB18 (zinc finger and BTB domain containing 18)
- ZHX2 (zinc fingers and homeoboxes 2)
